Organism: Gallus gallus
Source: miEAA, miRBase Seed family mature

microRNAs (1):
- gga-miR-12226-5p

microRNA set: UGAGGCG
